# metalloexopeptidase activity

Organism: Candida tropicalis MYA-3404
Source: Gene Ontology annotations
Aspect: molecular function
Evidence codes: IEA electronic annotation

Catalysis of the hydrolysis of a peptide bond not more than three residues from the N- or C-terminus of a polypeptide chain by a mechanism in which water acts as a nucleophile, one or two metal ions hold the water molecule in place, and charged amino acid side chains are ligands for the metal ions.

Genes annotated directly (2):
- CTRG_03767 (methionine aminopeptidase): enables, IEA
- CTRG_02746 (methionine aminopeptidase): enables, IEA

Further genes annotated to more specific terms (4):
CTRG_00280, APE2, CTRG_00287, ECM14

Identifier: GO:0008235
Parent terms: is a metallopeptidase activity; is a exopeptidase activity
Child terms with annotated genes: metallocarboxypeptidase activity (3); metalloaminopeptidase activity (1)
